ERBB4-ERBB4 signaling pathway
Homo sapiens, Gene Ontology annotations

The series of molecular signals initiated by binding of a ligand to the tyrosine kinase receptor ERBB4, followed by ligand-induced homodimerization of ERBB4 and transmission of the signal into the cell by the homodimeric ERBB4 complex. The pathway ends with regulation of a downstream cellular process, e.g. transcription.

Identifier: GO:0038138
Synonyms: ERBB4 homodimeric signaling pathway; ERBB4-ERBB4 signalling pathway; HER4-HER4 signaling pathway
Parent terms: is a ERBB4 signaling pathway
Aspect: biological process
Evidence codes: IDA direct assay; IEA electronic annotation

Genes annotated directly (5):
- BTC (betacellulin): acts upstream of or within, IDA PMID:9168114 | involved in, IDA PMID:9168114
- ERBB4 (erb-b2 receptor tyrosine kinase 4): acts upstream of or within, IDA PMID:12466964; IDA PMID:9275162 | involved in, IDA PMID:12466964; IDA PMID:9275162; IEA
- EREG (epiregulin): acts upstream of or within, IDA PMID:9556621 | involved in, IDA PMID:9556621
- NRG1 (neuregulin 1): acts upstream of or within, IDA PMID:28822966; IDA PMID:8702723 | involved in, IDA PMID:28822966; IDA PMID:8702723
- NRG4 (neuregulin 4): involved in, IEA
